# Skeletal Muscle Injuries

Organism: Homo sapiens
Source: Rat Genome Database disease ontology annotations
Evidence codes: ISO sequence orthology

Dysfunction of skeletal muscle causally related to a traumatic, chemical, or other type of injury.

Genes annotated directly (6):
- PTN (pleiotrophin): ISO PMID:15160487
- CTSB (cathepsin B): ISO PMID:11788364
- NGF (nerve growth factor): treatment, ISO PMID:26653267
- MYOD1 (myogenic differentiation 1): treatment, ISO PMID:19754672
- MB (myoglobin): ISO PMID:19823114
- MYOG (myogenin): ISO PMID:15738284

Identifier: DOID:9008444
Synonyms: injury of skeletal muscle; skeletal muscle injury; traumatic injury of skeletal muscle
Parent terms: is a muscular disease; is a Wounds and Injuries
